Organism: Homo sapiens
Source: miEAA, miRTarBase mature

microRNAs (24):
- hsa-miR-125a-5p
- hsa-miR-1303
- hsa-miR-183-5p
- hsa-miR-193a-3p
- hsa-miR-193b-3p
- hsa-miR-193b-5p
- hsa-miR-197-3p
- hsa-miR-222-3p
- hsa-miR-3190-5p
- hsa-miR-3614-3p
- hsa-miR-3667-3p
- hsa-miR-411-5p
- hsa-miR-4297
- hsa-miR-4435
- hsa-miR-4644
- hsa-miR-483-5p
- hsa-miR-495-3p
- hsa-miR-526b-5p
- hsa-miR-5581-5p
- hsa-miR-5688
- hsa-miR-578
- hsa-miR-6832-5p
- hsa-miR-6849-3p
- hsa-miR-892b

microRNA set: LYPLA1
